Organism: Homo sapiens
Source: Gene Ontology annotations
Aspect: biological process
Evidence codes: IDA direct assay; IEA electronic annotation; IMP mutant phenotype; ISS sequence or structural similarity

Genes annotated directly (14):
- ADAMTS3 (ADAM metallopeptidase with thrombospondin type 1 motif 3): involved in, IDA PMID:24552833
- ADGRG1 (adhesion G protein-coupled receptor G1): involved in, IDA PMID:21724588
- CCBE1 (collagen and calcium binding EGF domains 1): involved in, IDA PMID:24552833
- GREM1 (gremlin 1, DAN family BMP antagonist): involved in, IEA; ISS (has input UniProtKB:P35918) PMID:9660951
- ITGA5 (integrin subunit alpha 5): involved in, IMP PMID:10022831
- ITGB1 (integrin subunit beta 1): involved in, IDA (has input KDR; occurs in endothelial cell of umbilical vein; has input FGFR1; occurs in endothelial cell of umbilical vein) PMID:24044949; IEA
- ITGB3 (integrin subunit beta 3): involved in, IMP PMID:10022831; IEA
- JCAD (junctional cadherin 5 associated): involved in, IMP PMID:28705794
- MIR21 (microRNA 21): acts upstream of, IDA (has input VEGFA; part of positive regulation of blood vessel endothelial cell proliferation involved in sprouting angiogenesis; occurs in endothelial cell of umbilical vein) PMID:30106099
- PROX1 (prospero homeobox 1): involved in, IMP (has input VEGFC) PMID:19210544
- ROBO1 (roundabout guidance receptor 1): involved in, IMP PMID:21385766
- SMOC2 (SPARC related modular calcium binding 2): involved in, IDA PMID:16774925
- VEGFA: involved in, IDA PMID:23688497
- VTN (vitronectin): involved in, IDA PMID:10022831

Complexes and other annotated entities (1):
- Vascular endothelial growth factor A complex: involved in, IDA PMID:23688497

GO term: positive regulation of vascular endothelial growth factor signaling pathway
Any process that activates or increases the frequency, rate or extent of vascular endothelial growth factor signaling pathway.
Identifier: GO:1900748
Synonyms: activation of vascular endothelial growth factor signalling pathway; activation of VEGF signaling; activation of VEGF-activated signaling pathway; positive regulation of vascular endothelial growth factor signalling pathway; positive regulation of VEGF signaling; positive regulation of VEGF-activated signaling pathway
Parent terms: is a positive regulation of signal transduction; is a regulation of vascular endothelial growth factor signaling pathway
Regulates: positively regulates vascular endothelial growth factor signaling pathway
